microRNA set: Encephalomyelitis
Species: Rattus norvegicus
Database: miEAA, MNDR precursor

microRNAs (24):
- rno-mir-127
- rno-mir-872
- rno-mir-132
- rno-let-7e
- rno-mir-541
- rno-mir-93
- rno-mir-25
- rno-mir-92b
- rno-mir-1
- rno-mir-21
- rno-mir-199a
- rno-mir-133a
- rno-mir-196c
- rno-mir-223
- rno-let-7d
- rno-mir-146b
- rno-let-7b
- rno-let-7i
- rno-mir-369
- rno-mir-140
- rno-mir-224
- rno-mir-146a
- rno-mir-143
- rno-mir-210
